# calcium sensitive guanylate cyclase activator activity

Organism: Caenorhabditis elegans
Source: Gene Ontology annotations
Aspect: molecular function
Evidence codes: IBA biological aspect of ancestor

Binds to and increases the activity of guanylate cyclase in response to a change in calcium ion concentration.

Genes annotated directly (1):
- ncs-1 (Neuronal calcium sensor 1): enables, IBA

Identifier: GO:0008048
Parent terms: is a guanylate cyclase activator activity
